Module: M15.68
Species: Homo sapiens
Database: BloodGen3 blood transcription modules
Module aggregate: A29
Method: co-expression across 16 blood transcriptome conditions

Genes (23):
CSDE1, DPRXP4, PLGLB1, LOC401622, RAB12, CDC14A, ERP44, HS.157344, HS.317399, HS.347034, HS.443602, HS.444999, HS.473191, HS.481659, HS.538918, HS.574731, HS.582113, ARRDC5, RSKR, NLRP1, LOC441268, LINC00260, UNKL
